PIP2(22:4(7Z,10Z,13Z,16Z)/16:0)
Homo sapiens, Harmonizome dataset HMDB Metabolites of Enzymes

Link: http://www.hmdb.ca/metabolites/HMDB10144
Set type: metabolite
Association: protein-metabolite associations by manual literature curation
Measurement: association by literature curation

Genes (80):
ACAP1 ASAP1 ATP10A ATP10B ATP10D ATP11A ATP11B ATP11C ATP8A1 ATP8A2 ATP8B1 ATP8B2 ATP8B3 ATP8B4 ATP9A CAVIN2 INPP5D INPPL1 PIGA PIGB PIGC PIGF PIGG PIGH PIGL
PIGM PIGN PIGO PIGQ PIGS PIGT PIGU PIGV PIGW PIGX PIGY PIGZ PIK3C3 PIK3CA PIK3CB PIK3CD PIK3CG PIP4P1 PIP4P2 PISD PITPNA PITPNB PITPNC1 PITPNM1 PITPNM2
PITPNM3 PLA1A PLCB1 PLCB2 PLCB3 PLCB4 PLCD1 PLCD3 PLCD4 PLCE1 PLCG1 PLCG2 PLCH1 PLCH2 PLCXD1 PLCXD2 PLCXD3 PLCZ1 PLEKHA8 PLSCR1 PLSCR2 PLSCR3 PLSCR4 PLSCR5 PLTP
PREX1 PTDSS1 PTDSS2 PTEN TPTE2
